# DNA modification

Organism: Drosophila melanogaster
Source: Gene Ontology annotations
Aspect: biological process
Evidence codes: IMP mutant phenotype

The covalent alteration of one or more nucleotide sites in DNA, resulting in a change in its properties.

Genes annotated directly (1):
- Tet (Ten-Eleven Translocation (TET) family protein): involved in, IMP PMID:25936838

Identifier: GO:0006304
Parent terms: is a DNA metabolic process; is a macromolecule modification
